Organism: Homo sapiens
Source: miEAA, NPInter precursor

microRNAs (1):
hsa-mir-320a

microRNA set: AC017116.11
